# Compound 52

Organism: Homo sapiens
Source: DSigDB
Evidence: kinase inhibitor profiling, RBC panel

Targets (1):
- CSNK1G3 (casein kinase 1 gamma 3): 6.89% of control activity at 0.5uM
